Structure: cardiovascular system
Species: Danio rerio
Database: Alliance of Genome Resources curated wild-type expression
Description: Anatomical system that functions in circulation and  has as its parts the heart and vasculature. The lymphatic system is considered part of the cardiovascular system.
Identifier: ZFA:0000010
Parent terms: is a anatomical system
Child terms with annotated genes: heart primordium (112); heart (2120); heart rudiment (197); primitive heart tube (159); heart tube (367); lymphatic system (10); primordial vasculature (44); vasculature (746); proepicardial cluster (4)
Aspect: zebrafish anatomy
Further genes annotated only to more specific terms: 2621

Genes expressed here (116):
- dlc (deltaC): (Pharyngula:Prim-5, RNA in situ); (Segmentation:26+ somites, RNA in situ); 1 more
- amotl2a (angiomotin like 2a): (Pharyngula:Prim-5, RNA in situ); (Segmentation:26+ somites, RNA in situ); 1 more
- snai2 (snail family zinc finger 2): (Segmentation:20-25 somites, RNA in situ); (Pharyngula:Prim-5, RNA in situ); 1 more
- mdm2 (MDM2 proto-oncogene): (Pharyngula:Prim-5, RNA in situ); (Segmentation:20-25 somites, RNA in situ); 1 more
- colec12 (collectin subfamily member 12): (Segmentation:26+ somites, RNA in situ); (Segmentation:20-25 somites, RNA in situ); 1 more
- clic2 (CLIC family member 2): (Pharyngula:Prim-25, RNA in situ); (Pharyngula:High-pec, RNA in situ); 2 more
- col4a1 (collagen, type IV, alpha 1): (Segmentation:20-25 somites, RNA in situ); (Pharyngula:Prim-25, RNA in situ); 5 more
- slc17a5 (solute carrier family 17 member 5): (Segmentation:26+ somites, RNA in situ); (Segmentation:20-25 somites, RNA in situ); 1 more
- akap12b (A-kinase anchoring protein 12b): (Segmentation:20-25 somites, RNA in situ); (Pharyngula:Prim-25, RNA in situ); 3 more
- igfbp7 (insulin like growth factor binding protein 7): (Hatching:Long-pec, RNA in situ); (Segmentation:26+ somites, RNA in situ); 5 more
- cxcl12b (C-X-C motif chemokine ligand 12b): (Segmentation:26+ somites, RNA in situ); (Segmentation:20-25 somites, RNA in situ); 1 more
- aqp1a.1 (aquaporin 1 (Colton blood group) a, tandem duplicate 1): (Pharyngula:Prim-25, RNA in situ); (Segmentation:20-25 somites, RNA in situ); 3 more
- ets1 (ETS proto-oncogene 1, transcription factor): (Segmentation:26+ somites, RNA in situ); (Segmentation:20-25 somites, RNA in situ); 5 more
- si:dkey-204f11.66p (si:dkey-204f11.66, pseudogene): (Segmentation:20-25 somites, RNA in situ); (Segmentation:26+ somites, RNA in situ); 3 more
- im:7148949: (Pharyngula:Prim-5, RNA in situ); (Pharyngula:Prim-15, RNA in situ); 3 more
- sb:cb176 (sb:cb176): (Pharyngula:Prim-5, RNA in situ); (Segmentation:20-25 somites, RNA in situ); 1 more
- im:7159118: (Segmentation:26+ somites, RNA in situ); (Segmentation:20-25 somites, RNA in situ); 1 more
- atp6v1b2a (ATPase H+ transporting V1 subunit B2a): (Pharyngula:Prim-15, RNA in situ); (Segmentation:20-25 somites, RNA in situ); 3 more
- il13ra2 (interleukin 13 receptor subunit alpha 2): (Segmentation:26+ somites, RNA in situ); (Pharyngula:Prim-15, RNA in situ); 3 more
- afap1l1b (actin filament associated protein 1 like 1b): (Pharyngula:Prim-25, RNA in situ); (Pharyngula:Prim-15, RNA in situ); 5 more
- rab11bb (RAB11B, member RAS oncogene family, b): (Pharyngula:Prim-5, RNA in situ); (Segmentation:26+ somites, RNA in situ); 1 more
- emilin1a (elastin microfibril interfacer 1a): (Segmentation:20-25 somites, RNA in situ); (Pharyngula:Prim-5, RNA in situ); 3 more
- etsrp (ETS1-related protein): (Pharyngula:Prim-5, RNA in situ); (Segmentation:10-13 somites, RNA in situ) PMID:25038045; 2 more
- igfbp1a (insulin like growth factor binding protein 1a): (Pharyngula:Prim-15, RNA in situ); (Pharyngula:Prim-25, RNA in situ); 3 more
- ephb4a (eph receptor B4a): (Segmentation:26+ somites, RNA in situ); (Pharyngula:Prim-5, RNA in situ); 1 more
- micall2a (mical-like 2a): (Pharyngula:Prim-15, RNA in situ); (Hatching:Long-pec, RNA in situ); 5 more
- twist2 (twist2): (Segmentation:20-25 somites, RNA in situ); (Pharyngula:Prim-5, RNA in situ); 1 more
- tpbg (trophoblast glycoprotein): (Pharyngula:Prim-25, RNA in situ); (Pharyngula:Prim-15, RNA in situ); 3 more
- guk1a (guanylate kinase 1a): (Hatching:Long-pec, RNA in situ); (Segmentation:26+ somites, RNA in situ); 5 more
- hoxc9a (homeobox C9a): (Segmentation:26+ somites, RNA in situ); (Pharyngula:Prim-5, RNA in situ); 1 more
- esama (endothelial cell adhesion molecule a): (Pharyngula:Prim-15, RNA in situ); (Pharyngula:High-pec, RNA in situ); 5 more
- mafbb (v-maf avian musculoaponeurotic fibrosarcoma oncogene homolog Bb): (Pharyngula:High-pec, RNA in situ); (Hatching:Long-pec, RNA in situ)
- foxc1a (forkhead box C1a): (Pharyngula:Prim-5, RNA in situ); (Segmentation:20-25 somites, RNA in situ); 1 more
- krt18a.1 (keratin 18a, tandem duplicate 1): (Segmentation:26+ somites, RNA in situ); (Segmentation:20-25 somites, RNA in situ); 5 more
- jam3b (junctional adhesion molecule 3b): (Segmentation:20-25 somites, RNA in situ); (Pharyngula:Prim-5, RNA in situ); 1 more
- cysltr1 (cysteinyl leukotriene receptor 1): (Hatching:Long-pec, RNA in situ); (Pharyngula:High-pec, RNA in situ)
- bmp4 (bone morphogenetic protein 4): (Pharyngula:Prim-5, RNA in situ); (Pharyngula:Prim-25, RNA in situ); 3 more
- tagln2 (transgelin 2): (Segmentation:26+ somites, RNA in situ); (Pharyngula:High-pec, RNA in situ); 5 more
- gapdhs (glyceraldehyde-3-phosphate dehydrogenase, spermatogenic): (Pharyngula:Prim-25, RNA in situ); (Pharyngula:Prim-15, RNA in situ)
- pde7a (phosphodiesterase 7A): (Pharyngula:Prim-5, RNA in situ); (Segmentation:20-25 somites, RNA in situ); 1 more
- sh3gl1b (SH3-domain GRB2-like 1b): (Pharyngula:Prim-5, RNA in situ); (Segmentation:26+ somites, RNA in situ); 1 more
- lrrc15 (leucine rich repeat containing 15): (Pharyngula:Prim-15, RNA in situ); (Pharyngula:Prim-25, RNA in situ)
- krt8 (keratin 8): (Pharyngula:Prim-25, RNA in situ); (Pharyngula:Prim-15, RNA in situ)
- im:7163280: (Segmentation:20-25 somites, RNA in situ); (Segmentation:26+ somites, RNA in situ); 1 more
- klf6a (KLF transcription factor 6a): (Segmentation:26+ somites, RNA in situ); (Pharyngula:Prim-5, RNA in situ); 1 more
- tal1 (T-cell acute lymphocytic leukemia 1): (Segmentation:5-9 somites, RNA in situ) PMID:24667328
- ehd2b (EH domain containing 2b): (Pharyngula:Prim-5, RNA in situ); (Segmentation:26+ somites, RNA in situ); 1 more
- sort1a (sortilin 1a): (Segmentation:26+ somites, RNA in situ); (Pharyngula:Prim-5, RNA in situ); 1 more
- id1 (inhibitor of DNA binding 1, HLH protein): (Segmentation:26+ somites, RNA in situ); (Pharyngula:Prim-5, RNA in situ); 1 more
- cyp1d1 (cytochrome P450, family 1, subfamily D, polypeptide 1): (Segmentation:20-25 somites, RNA in situ); (Pharyngula:Prim-5, RNA in situ); 1 more
- sb:cb247 (sb:cb247): (Segmentation:26+ somites, RNA in situ); (Segmentation:20-25 somites, RNA in situ); 1 more
- tcima (transcriptional and immune response regulator a): (Segmentation:26+ somites, RNA in situ); (Pharyngula:Prim-5, RNA in situ); 3 more
- calr3a (calreticulin 3a): (Segmentation:20-25 somites, RNA in situ); (Segmentation:26+ somites, RNA in situ); 1 more
- cdh5 (cadherin 5): (Segmentation:10-13 somites, RNA in situ) PMID:16251212; (Segmentation:5-9 somites, RNA in situ) PMID:16251212
- yrk (Yes-related kinase): (Pharyngula:Prim-5, RNA in situ); (Pharyngula:Prim-25, RNA in situ); 3 more
- grapa (GRB2 related adaptor protein a): (Pharyngula:Prim-5, RNA in situ); (Segmentation:20-25 somites, RNA in situ); 1 more
- sema4c (sema domain, immunoglobulin domain (Ig), transmembrane domain (TM) and short cytoplasmic domain, (semaphorin) 4C): (Pharyngula:Prim-5, RNA in situ); (Segmentation:26+ somites, RNA in situ); 1 more
- ctsz (cathepsin Z): (Segmentation:26+ somites, RNA in situ); (Pharyngula:Prim-5, RNA in situ); 1 more
- cntn2 (contactin 2): (Pharyngula:Prim-5, RNA in situ); (Pharyngula:Prim-15, RNA in situ); 3 more
- cd276 (CD276 molecule): (Pharyngula:Prim-15, RNA in situ); (Segmentation:20-25 somites, RNA in situ); 3 more
- gdf6a (growth differentiation factor 6a): (Pharyngula:Prim-25, RNA in situ); (Segmentation:26+ somites, RNA in situ); 5 more
- cnn3a (calponin 3, acidic a): (Pharyngula:Prim-5, RNA in situ); (Segmentation:20-25 somites, RNA in situ); 1 more
- fzd2 (frizzled class receptor 2): (Pharyngula:Prim-5, RNA in situ); (Segmentation:20-25 somites, RNA in situ); 1 more
- rrm2 (ribonucleotide reductase M2 polypeptide): (Pharyngula:Prim-5, RNA in situ); (Segmentation:20-25 somites, RNA in situ); 1 more
- erg (ETS transcription factor ERG): (Segmentation:26+ somites, RNA in situ); (Pharyngula:Prim-5, RNA in situ); 1 more
- rap1b (RAP1B, member of RAS oncogene family): (Pharyngula:Prim-5, RNA in situ); (Segmentation:26+ somites, RNA in situ); 1 more
- ackr5 (atypical chemokine receptor 5): (Pharyngula:Prim-15, RNA in situ); (Pharyngula:Prim-25, RNA in situ); 3 more
- tln1 (talin 1): (Segmentation:20-25 somites, RNA in situ); (Pharyngula:Prim-5, RNA in situ); 4 more
- nap1l1 (nucleosome assembly protein 1-like 1): (Segmentation:26+ somites, RNA in situ); (Pharyngula:Prim-5, RNA in situ); 1 more
- glud1a (glutamate dehydrogenase 1a): (Pharyngula:High-pec, RNA in situ); (Hatching:Long-pec, RNA in situ)
- ephx2 (epoxide hydrolase 2, cytoplasmic): (Segmentation:20-25 somites, RNA in situ); (Segmentation:26+ somites, RNA in situ); 1 more
- ncf1 (neutrophil cytosolic factor 1): (Segmentation:14-19 somites, RNA in situ) PMID:15937927
- nucb2a (nucleobindin 2a): (Pharyngula:Prim-5, RNA in situ); (Segmentation:20-25 somites, RNA in situ); 1 more
- bmp2b (bone morphogenetic protein 2b): (Pharyngula:Prim-25, RNA in situ); (Pharyngula:Prim-15, RNA in situ); 3 more
- ap1s3b (adaptor related protein complex 1 subunit sigma 3b): (Segmentation:26+ somites, RNA in situ); (Segmentation:20-25 somites, RNA in situ); 1 more
- fli1 (Fli-1 proto-oncogene, ETS transcription factor): (Hatching:Long-pec, RNA in situ); (Pharyngula:Prim-5, RNA in situ); 6 more
- ugt1b1 (UDP glucuronosyltransferase 1 family, polypeptide B1): (Pharyngula:Prim-15, RNA in situ); (Pharyngula:Prim-25, RNA in situ)
- tmem88a (transmembrane protein 88 a): (Pharyngula:Prim-25, RNA in situ); (Pharyngula:Prim-5, RNA in situ); 3 more
- lamp2 (lysosome associated membrane protein 2): (Pharyngula:Prim-15, RNA in situ); (Segmentation:20-25 somites, RNA in situ); 3 more
- pfn1 (profilin 1): (Larval:Day 4, RNA in situ) PMID:30165106
- hapln3 (hyaluronan and proteoglycan link protein 3): (Pharyngula:Prim-5, RNA in situ); (Segmentation:26+ somites, RNA in situ); 1 more
- cnp (2',3'-cyclic nucleotide 3' phosphodiesterase): (Segmentation:20-25 somites, RNA in situ); (Segmentation:26+ somites, RNA in situ); 1 more
- chodl (chondrolectin): (Segmentation:20-25 somites, RNA in situ); (Pharyngula:Prim-25, RNA in situ); 3 more
- st3gal8 (ST3 beta-galactoside alpha-2,3-sialyltransferase 8): (Pharyngula:Prim-5, RNA in situ); (Segmentation:20-25 somites, RNA in situ); 1 more
- sdc2 (syndecan 2): (Segmentation:20-25 somites, RNA in situ); (Pharyngula:Prim-25, RNA in situ); 3 more
- ptprk (protein tyrosine phosphatase receptor type K): (Pharyngula:Prim-5, RNA in situ); (Segmentation:20-25 somites, RNA in situ); 1 more
- copb2 (coat protein complex I subunit beta 2): (Segmentation:20-25 somites, RNA in situ); (Pharyngula:Prim-5, RNA in situ); 1 more
- rrbp1a (ribosome binding protein 1a): (Pharyngula:Prim-5, RNA in situ); (Segmentation:20-25 somites, RNA in situ); 1 more
- im:7150401: (Pharyngula:Prim-5, RNA in situ); (Segmentation:20-25 somites, RNA in situ); 1 more
- lama4 (laminin subunit alpha 4): (Segmentation:20-25 somites, RNA in situ); (Pharyngula:High-pec, RNA in situ); 5 more
- ehd4 (EH domain containing 4): (Segmentation:20-25 somites, RNA in situ); (Pharyngula:Prim-5, RNA in situ); 3 more
- mcmbp (minichromosome maintenance complex binding protein): (Pharyngula:High-pec, RNA in situ); (Hatching:Long-pec, RNA in situ)
- fabp4a (fatty acid binding protein 4a): (Pharyngula:Prim-5, RNA in situ); (Segmentation:20-25 somites, RNA in situ); 1 more
- adam8a (ADAM metallopeptidase domain 8a): (Pharyngula:Prim-5, RNA in situ); (Pharyngula:Prim-25, RNA in situ); 3 more
- si:dkey-27i16.2 (si:dkey-27i16.2): (Segmentation:20-25 somites, RNA in situ); (Pharyngula:Prim-15, RNA in situ); 3 more
- tgfbr2b (transforming growth factor beta receptor 2b): (Pharyngula:Prim-25, RNA in situ); (Pharyngula:High-pec, RNA in situ); 5 more
- cdc42ep5 (CDC42 effector protein 5): (Segmentation:26+ somites, RNA in situ); (Pharyngula:Prim-5, RNA in situ); 1 more
- cndp2 (carnosine dipeptidase 2): (Pharyngula:High-pec, RNA in situ); (Pharyngula:Prim-25, RNA in situ); 3 more
- glula (glutamate-ammonia ligase (glutamine synthase) a): (Segmentation:20-25 somites, RNA in situ); (Pharyngula:Prim-5, RNA in situ); 1 more
- lgmn (legumain): (Segmentation:26+ somites, RNA in situ); (Segmentation:20-25 somites, RNA in situ); 5 more
- cldn5b (claudin 5b): (Pharyngula:Prim-15, RNA in situ); (Hatching:Long-pec, RNA in situ) PMID:20653957; 6 more
- hlx1 (H2.0 like homeo box 1): (Pharyngula:Prim-25, RNA in situ); (Pharyngula:Prim-5, RNA in situ); 3 more
- vcam1b (vascular cell adhesion molecule 1b): (Pharyngula:Prim-15, RNA in situ); (Pharyngula:Prim-25, RNA in situ); 2 more
- ptbp1b (polypyrimidine tract binding protein 1b): (Segmentation:20-25 somites, RNA in situ); (Segmentation:26+ somites, RNA in situ); 1 more
- uba5 (ubiquitin-like modifier activating enzyme 5): (Segmentation:20-25 somites, RNA in situ); (Segmentation:26+ somites, RNA in situ); 1 more
- sult2st1 (sulfotransferase family 2, cytosolic sulfotransferase 1): (Segmentation:26+ somites, RNA in situ); (Pharyngula:Prim-5, RNA in situ); 3 more
- lmbr1l (limb development membrane protein 1 like): (Pharyngula:Prim-5, RNA in situ); (Segmentation:26+ somites, RNA in situ); 1 more
- nutf2l (nuclear transport factor 2, like): (Segmentation:26+ somites, RNA in situ); (Segmentation:20-25 somites, RNA in situ); 1 more
- kdrl (kinase insert domain receptor like): (Pharyngula:Prim-15, RNA in situ); (Segmentation:14-19 somites, RNA in situ) PMID:27411634; 6 more
- myl9a (myosin, light chain 9a, regulatory): (Hatching:Long-pec, RNA in situ); (Pharyngula:Prim-15, RNA in situ); 5 more
- mmp9 (matrix metallopeptidase 9): (Hatching:Long-pec, RNA in situ) PMID:16815100; (Larval:Day 5, RNA in situ) PMID:16815100; 2 more
- selplg (selectin P ligand): (Larval:Protruding-mouth, RNA in situ) PMID:21755364
- cthrc1a (collagen triple helix repeat containing 1a): (Segmentation:26+ somites, RNA in situ); (Pharyngula:High-pec, RNA in situ); 5 more
- mmp13a.1 (matrix metallopeptidase 13a, tandem duplicate 1): (Segmentation:10-13 somites, RNA in situ) PMID:15937927
- si:ch73-364h19.1 (si:ch73-364h19.1): (Segmentation:20-25 somites, RNA in situ); (Segmentation:26+ somites, RNA in situ); 1 more
- tpi1b (triosephosphate isomerase 1b): (Segmentation:20-25 somites, RNA in situ); (Pharyngula:Prim-5, RNA in situ); 1 more
